Organism: Homo sapiens
Source: KEA3, PhosD.All library
Content: substrates predicted by PhosD

Predicted substrates (230):
DNM1, PIK3R1, ARHGEF11, SH3KBP1, MAPK8, ARHGEF7, TRPV1, ITSN2, SORBS3, FGFR4, VAV2, FLT3, MYO1E, RIN3, BLNK, LYN, SORBS1, GSK3B, BCAR1, EPHA8, PIK3CB, PRKDC, HDAC6, APBB1, LTK,
TYK2, SH3GL2, SYK, PKN2, STAP2, NCK2, PTPN21, ARHGEF2, TRIM41, CHUK, CDKL2, SH2B3, PLCG1, PRNP, UBASH3B, PAK1, CD2AP, PLCG2, DDR1, KIT, SHB, MET, CAMK2A, NTRK3, CBLB,
AKT1, HCLS1, GRAP, JAK2, GRAP2, SOS2, PLD1, SH3BP2, DAPP1, IRAK1, SQSTM1, IRS1, SPTAN1, IGF1R, INPP5D, RASA1, AGAP2, SH2D2A, JAK1, ARHGEF5, TRPM7, PDGFRB, PRKCZ, N4BP2, ITSN1,
BTK, TRPC3, SPTA1, MACF1, AIRE, NOTCH1, BLK, ERBB2, AFAP1, EFS, CSNK2A2, STAT1, OSTF1, EPHB1, ITCH, SHANK3, PLD2, IRS2, SLA2, MAPK14, LCK, SH2B2, FYN, GAB1, PRKCB,
ASB3, ACTN1, TNRC6A, TEC, SH3GL3, EPHB2, TIAM1, NTRK1, PIM1, RYR1, ALK, BARD1, EPHA2, CSNK2A1, MAP4K1, TNK1, ASAP1, PDGFRA, SPARCL1, CAPN1, SLA, ARHGAP32, CSK, GIT1, FLT1,
MAPK1, PML, LCP2, DAB2, BAZ2B, NUMB, HCK, IKBKB, SHC1, MTOR, UBASH3A, IBTK, SOS1, WAS, PTPN6, INPPL1, ARHGAP15, ASAP2, AKT3, FGFR1, CYTH1, NCF4, TRAIP, SORBS2, MAP3K11,
DYRK3, GAB2, CBL, SNX18, PTPN11, DAB1, BIN1, TNS4, PRKCQ, NFKB2, YES1, CRKL, TEK, NCK1, RET, GRK2, PTK2, GSK3A, DOK1, NTRK2, BMX, ANKRD28, RUFY1, DGKZ, VAV1,
PLK3, PDPK1, TRAF4, ABL1, FGR, RAG1, KDR, SRC, GTF2H1, ABL2, GRB2, INSR, FYB1, SOCS7, SPTBN1, EGFR, PTK2B, PTPN3, FRS2, ERBB3, VAV3, CRK, ADAP2, NFKB1, PRKCA,
PRKD1, PLCB1, FNBP1, AXL, SHANK2, PRKCD, RAF1, STAT5A, STAT3, TRIM21, DEF6, PIK3CA, CSF1R, TRAF6, STAT5B, MAPK3, ZAP70, TRIM8, DBNL, MST1R, ABI1, MARK4, RASGRP3, PIK3R2, ZFYVE28,
FGFR2, NOTCH3, RUFY2, ITK, BCR

Kinase: TYRO3 (TYRO3 protein tyrosine kinase)
